Organism: Rattus norvegicus
Source: Rat Genome Database disease ontology annotations
Evidence codes: ISO sequence orthology

Genes annotated directly (1):
- Clic5 (CLIC family member 5): ISO from OMIM; ISO from ClinVar PMID:24033266

Disease: autosomal recessive nonsyndromic deafness 103
An autosomal recessive nonsyndromic deafness that has material basis in mutation in the CLIC5 gene on chromosome 6p21.
Identifier: DOID:0110464
Synonyms: autosomal recessive deafness 103; AUTOSOMAL RECESSIVE NONSYNDROMIC HEARING LOSS 103; DEAFNESS, AUTOSOMAL RECESSIVE 103; DFNB103
Parent terms: is a autosomal recessive nonsyndromic deafness
